Organism: Homo sapiens
Source: Harmonizome dataset GeneRIF Biological Term Annotations
Set type: biological term
Association: gene-biological term associations from literature-supported statements describing functions of genes
Measurement: association by literature curation

Genes (1934):
SSNA1, SKP2, MIR326, SOD2, ICOS, NEO1, FGA, HAND1, EGFL7, CDCA5, FUBP1, GAN, ADIPOR2, DCN, DOK7, MAPKAPK3, ORM2, CYTOR, GP6, ADAR, FBXO30, ECE1, SNX2, NKX2-5, FOSL1,
PLA2G7, TBX19, SPAG9, RXFP3, NONO, TP73, SUMO3, IGFBP2, BNIP3L, ZFYVE19, CD99, CFTR, GNAT2, CFH, PEX12, MRAP, MR1, ETV6, VTCN1, RAD23B, ATP6V0D2, IFT74, MALAT1, VDR, CXCL8,
ITGB8, COL12A1, COL8A2, NHP2, NPPB, HSP90AA1, NCOA4, LCT, HLA-G, TNFRSF10C, TSPO, LRAT, UNC5C, HRH4, HSPA4, STAT5B, HTT, CEACAM8, B4GALT1, MYB, CYP2C19, MIR196A1, CYP3A4, FLI1, TNFRSF1A,
CALHM1, TP63, FOXP2, CAPRIN1, SPA17, CIITA, PSEN2, SH2D3C, CXCL13, WAPL, AFF2, TPMT, AIMP2, SNAI1, PAK1, SCN4A, PRNP, TIMD4, PDCD1, SOD1, MYC, IDO1, C9, ENPP2, FAS,
ANTXR1, C1QBP, APOD, ADCYAP1R1, NIPA1, PRKN, IAPP, AKT2, CEACAM5, RECQL4, H2BC21, MUC3B, PDE8A, CCN6, CRHR1, DHX29, SCG2, TERT, TARDBP, ATP2A2, SLC20A2, CCR6, SGSH, MICA, NFE2,
BACH2, IL5, HOXA13, KIR3DL1, TRDMT1, ACVRL1, OSMR, DPYSL5, ALDH2, SNCA, NGF, GNL3, WWC1, CYP2A13, LIPH, ALCAM, DKC1, SERPINB5, OPCML, PCARE, NANOG, BDKRB1, MBNL1, CTNNB1, RASSF6,
NECTIN2, HIF1AN, ENPP1, GABBR1, PER2, NR5A2, ABCA12, GNA11, CYTH2, HSPA1A, ERBB3, SERPINE1, MIR181B1, PTPN11, ILF2, TBCC, PSMD4, BMPER, CYBA, SIRT2, KCNJ5, CGA, TPI1, MIR181B2, YAP1,
DCD, NPHS2, HCAR3, RNLS, CLDN10, MMACHC, MIR98, DPYD, PDGFRB, SOX17, STIM1, OPALIN, MAPRE2, MYOC, CCR1, CHD7, INSL3, DLD, CEMIP, DFFB, PRSS1, CTSD, TCF7L2, PLD2, BCAR3,
FOXC1, RPSA, LHFPL1, CASP7, ERCC1, MYH11, CFAP52, TNFRSF6B, DEFA6, TNFRSF12A, KCNQ1, ADORA1, ACTA2, UIMC1, TAB3, PLA2G10, UBA1, IL12B, MIR221, TMED3, WNT5A, CYP2J2, JUNB, PDE4B, AQP3,
CD9, CYP4F22, MIR125A, KRT18, CACNA1A, PVT1, MUC15, CAPN3, MLANA, NPTX2, HEY1, A2M, DGKA, THBS1, EDA2R, LILRB2, ADM, BMI1, TNNT2, PRSS22, RBP4, HNRNPA1, IGFBP1, ERRFI1, CLDN18,
TP53, TGFBR1, EFEMP1, IL1B, SELP, PNPLA3, HMOX2, MNS1, HSD3B1, MSX1, SAA1, SETBP1, SRGAP2, ALYREF, IL3RA, TFEB, TBC1D3F, USP28, EP300, FSCN1, C1QTNF1, XCR1, CCND1, BAK1, ZBTB7B,
NEWENTRY, DNM1, RUNX3, STC2, SMARCB1, TRH, MIF, MBD3, MIR181A1HG, CORO1C, CDKN1A, KIF6, DAZ2, STIM2, LMOD1, KDR, MIR10B, MBD2, RAC1, CDKN2A, S100A12, ARHGEF2, GZMB, TNNI3, UNG,
GPA33, GTF2IRD1, HIF1A, ZNF423, ABL1, XRCC6, GNAI1, PLAUR, PKD2, HLA-DRB4, COQ2, ABHD2, GORAB, MMP19, HSD3B2, TCL1A, ARMS2, APOB, LMBR1L, SPZ1, ADAM15, IGF1, SMN1, ICAM3, SET,
FCGR3A, SPINK5, AMELX, MAPK14, HMGN2P46, CHGA, HOXC13, OAT, PMP22, TRIM21, ANKRD37, COL18A1, MORF4, ZEB2, PARP1, CDH13, ATP2B2, SCRIB, SLC26A1, HHATL, CSF1, FUS, CD1C, CSMD3, FBXW7,
COX19, GRM1, VEGFB, PMEL, LACRT, MC3R, DSG4, FTL, CDC6, S100A1, SOS1, HTR4, GH1, SORCS1, MBP, SNAI2, FERMT2, FAP, HRAS, MYCN, HMGN5, MATR3, MVP, PCDH10, KCNH2,
DDX4, HSPA8, MMP13, GPN1, IFNG, SLC12A3, MIR146B, LAMP2, CLEC2B, KDM3A, ITIH3, LMO2, RET, REN, RNF138, TTN, FANCA, SCN9A, FOXO3, TMPRSS13, ANXA8L1, SPART, INS, H3C15, ST14,
COL10A1, PSG2, EPB41, LARGE1, TNFAIP6, CD1D, EIF4E, SHOX, GNAQ, FADD, MOG, CYP19A1, TTYH2, CELF1, LEF1, JAG1, GAD2, CARD8, KL, ITGB5, AKR1C3, IL6, RHOXF2, TLR7, BTRC,
MCM7, THBD, PSCA, SIRT7, ITGB2, SLPI, CTSK, SLCO2B1, DND1, COL4A6, HMGA2, FOXD4, TLE1, NPR3, FBN3, F2R, ORAI1, TNMD, TFF1, KCNA3, IL23R, FOXM1, KCNJ11, DAB2, BRMS1,
SPON1, MUC3A, UPF3B, CCL25, MMP3, HLA-A, CNOT4, ANOS1, MUC2, NQO1, RPGR, FADS1, MMP2, RLN3, ID2, CD44, SNRPD1, SIAH1, CYP11B2, SLC29A4, GJA3, WNT4, CD1B, HSPB1, NOTCH4,
CXCL11, ATP2A1, AR, MTHFR, TUBB4A, CHEK2, HVCN1, NBL1, CETP, CASP8, CUL4A, FN1, EIF5A, COTL1, RAD51, POLD1, GHRL, CBS, IFT54, SGMS1, SLC22A7, PCSK5, PAX3, SYVN1, NFATC2,
ORM1, MMP11, LYPD6B, MUC1, TFR2, FOXL2, IRS2, MTDH, FST, IL1A, IFNGR1, PTK6, SLC16A2, SPATA25, TDO2, CGB3, NHERF2, SIRT1, RHOA, CHRNA5, CAMSAP2, ACVR1, GJB2, PADI4, DKK1,
TNFRSF10B, IL4, CD24, NDUFA9, DEPTOR, ADORA2A, MADD, MIR371A, TDP1, CASP3, MUC4, MUC5AC, GJD2, OLIG2, PPP2R2D, LHX5, SUMO2, AJAP1, LRIG3, DGKG, SLCO1B3, CYP2B7P, HLA-DQB1, GLUD2, DES,
TSLP, GNB3, SPOP, MAPK6, PILRA, MMP9, GATA3, ABRAXAS1, NR1H3, AIRE, MT-CO1, PIM1, ETV1, DLK1, P2RY12, STEAP2, GPR50, FSCN2, STUB1, HSF1, PNLIP, EPHA4, PRKCG, CCR5, MX1,
PSMD10, CYGB, NPR2, IQCB1, PHLPP1, MC1R, RSAD2, ARHGAP21, KLK6, SEPTIN2, SART3, AKT3, ADIPOR1, PTPRD, PHOX2B, IL22, GOLM1, CLECL1, CYP4F8, BCR, CYP3A5, IFT81, IGF2, PLK1, TNFRSF25,
CREB3L4, ATRX, RPS6KA3, SCEL, AKR7A2, TACC2, HMGB1, GABRE, ERO1B, TGFB1, PTK2, HPGD, ABCC6, APOA5, PDE5A, DBH, MT3, ITCH, ADCYAP1, PBK, CCN2, AHSP, IRX2, ZFP36, GPHN,
SGCE, DEF6, NOD2, TACSTD2, MTM1, CD244, AGR2, SMC1A, PTCH1, SRPK1, AMMECR1, SPDEF, FOXP3, ADIPOQ, PRKCE, CD59, IFNL3, ATOH1, LGMN, AGTR1, TNFSF13B, PCSK6, AVP, REV1, POLL,
PAX5, TBX5, TUBB2B, UBE2C, ADA, NR2E3, UPF1, SLC5A5, MGARP, ENG, RETN, CISD2, SLC20A1, TPX2, BCL11A, KLK11, SLCO1C1, TFAM, TGFB3, ATXN3, NDRG1, KRT8, ESRRG, UBE2D1, HEXIM1,
DRD1, AQP4, CLCN1, PYGO2, NDRG2, EYS, SHARPIN, WFS1, HBEGF, LIN28A, KRT5, SLC6A4, TTC4, KRT7, CEACAM6, MIR34A, HES1, TPT1, ASIC3, CCNA2, TOP2A, FADS3, CAPRIN2, FLNC, PCOLCE,
KCTD7, SLC6A20, AURKA, SLC2A4, PRKCD, THRA, THG1L, MC2R, STYK1, ODAM, KLF6, ITIH5, IFT38, CSMD1, BRCA1, BMP4, ACTL6A, IL6R, MCM5, ATP6V0D1, SULT1A1, NR1I3, FCN2, SCN5A, MAF,
FRK, VCAM1, GSTT1, ADGRB3, HSPB8, SHC1, SMARCA4, NCEH1, NAT8, PXN, PPFIBP1, NAGPA, FPR1, VCP, HOXA9, MTOR, SERPING1, SLC16A1, CRP, UBE3C, IL17F, PDPN, AGER, SPATA2, NELFA,
EPAS1, SH2D3A, CXCL12, BECN1, SOX9, TRPM4, RAP1A, CHRNA7, UROD, ALMS1, MYBPC3, MEFV, MAPK7, UPK2, DAZ4, UGCG, ASPSCR1, MIR145, NUMA1, TLR9, ROCK1, C4BPB, CHRM2, TAS2R42, PROS1,
IDI1, CASP10, ADRB1, GPX1, STAT2, IRF9, CD163, ZNF300, CSF2, CDK2, CTSS, CYP2B6, DLC1, SLA, CTLA4, COL4A5, IL7R, MIR184, FLOT2, PTGS2, TNFRSF14, MEF2D, HSPA2, ARL6IP5, PCNA,
LGI1, TNFRSF17, IGBP1, L1CAM, VCAN, AHR, MBOAT4, MSH2, CTSL, S100P, COMT, MAP2K3, PPP1R13L, PPARD, SAMHD1, FLT3, CHIT1, HSPA1B, TLR8, POLE, PLAT, RPL19, APOA1, CDC34, PREX1,
HDGF, DNAJA1, ITGA4, GPX3, BCL2L1, TWIST1, CD69, DIO2, ELOVL4, MSI2, KCNK5, MCL1, PITX2, RETNLB, POLH, MIR196A2, HSPD1, ROR2, IL20, GLI1, TGM5, FDPS, CASQ2, PIK3CG, UCN,
FMR1, CCNC, CXCR5, F2, CD81, OCLN, MAPK8, CALM1, PAGE4, TNFRSF13B, DMP1, FZD1, SRSF10, UCHL1, SLC30A4, LOXL1, NDRG3, TFDP3, TAGLN, SPAST, TFE3, KLF5, P2RY14, IRF4, GLUD1,
ATN1, TIMP3, TGFB2, CLDN4, IDH1, MSH3, AASDH, FOXO1, PDGFD, SCD, DSE, GNG7, STAT6, MBL2, VWF, TGFBR2, LTBP1, CTCFL, NR5A1, TEK, UNC13D, RAD51B, ANGPTL4, NUDT1, CDKN1C,
CD164, BRI3BP, EIF4EBP1, DECR1, FOLH1, NCAM1, E2F1, PDE3B, NUCLEOLIN, APOBEC3C, JAG2, CEBPA, STRN, CTSB, NR3C1, SMAD2, GET3, HDAC1, SCGB2A1, SLC6A1, DAPK1, POU4F1, CCND2, ADAM12, ANGPT2,
PRSS33, TIMP1, APOL1, SYK, THEMIS2, ZFAS1, MT-ND5, CBX7, PLP1, GLTPP1, NPHS1, KLRC1, CXCL5, NIPAL3, WBP2, HSPA7, NAT2, S100A9, ITK, LYL1, EFNA1, PRKAA1, HDAC2, MYLK2, ADAMTS4,
EN2, ADRB2, AMH, GPX4, OPN1LW, IL7, LGALS13, KLK10, FGFR1, FERMT3, SLC29A3, MIR15B, VAX1, PDE2A, APOH, ABCA1, MEF2C, CDX2, IL33, RAN, POU5F1, RAB27A, RPS6, APC, ATM,
IFNA2, SOST, RUNX1, FBP2, NOTCH3, ADORA3, NOAZFP, TIMP2, IL18, CTAG1B, UBE2D2, CAND2, NELFE, CD40LG, APLNR, VIPR1, GRHL3, MIR486-1, HMOX1, PLA2G4C, ADAM17, SRC, VCL, EPHA2, HSPG2,
ABCG4, DNM1L, PLAGL1, FFAR2, CXCL16, GIMAP1, PAPPA, SIRT3, FABP5, TGM1, RAB26, IL10, RAB3GAP1, HNRNPU, CHI3L1, C9orf72, EDN1, CYP2C9, CRYAB, C5AR2, OPRK1, SUPT5H, PRKAA2, MYH9, PHB1,
PRMT5, LGALS3, VEGFA, MIR214, ITGAV, XIAP, LBR, PTK7, HNRNPM, DHPS, SFTA2, NKX2-1, PLIN2, ERBB4, RAP2A, ELN, HSPB2, ALDH1A1, TNFRSF4, TAB2, TXNDC5, MAGED4, CD109, HK1, FKRP,
NRP1, SERPINE2, RAB6A, TRAP1, RASSF1, GLI2, APP, NME1, SP1, SPINK1, MDM2, ADGRE1, ADA2, JAK3, SRGN, RB1, ABCB1, ETS1, CCL2, MIR222, YBX2, DAG1, MIR129-2, CXCR3, SDC4,
PRUNE2, MYOZ2, PGR, BMP15, GJA1, FLCN, ZAP70, PIK3R6, CD3D, MMP1, ACAD10, MYD88, SCNN1B, RAB3D, ATR, HEXB, DRD5, CCT7, KRT16, NOS3, TNFRSF11A, GPC3, TNFRSF13C, IL13RA2, MIR150,
ABCC3, ALDOA, ERCC4, LDHA, AQP1, EGFR, LAMB1, CLCN5, CIC, IL13, GABRG3, RAD51C, PHOX2A, PADI2, FES, FZD5, HSP90B1, DOHH, POLN, TLR2, MKKS, ADRA2B, JUP, PTP4A3, ADAMTS1,
NELL1, POMC, CCN1, MMP14, NELFCD, FASLG, CD84, TRBV20-1, GNAO1, SPARC, IL17A, IFITM3, WWOX, ROS1, LMO4, FANCD2, GAGE1, WBP1, EPCAM, SNX17, SMS, TCF4, TSFM, ANXA3, LRRK2,
MPP4, IDUA, XPO1, TGM2, FLG, MDK, PROX1, ATAD2, CCL17, XAGE1B, DAXX, MIR122, PRAME, TSC1, OBSCN, MAPK3, PRTN3, HOXA1, ELAVL1, SLC4A5, COL14A1, ACSL4, FABP3, STARD4, GKAP1,
MMP12, ID4, CNR1, NEFM, MIR124-3, PSMG2, JUN, TNF, APOBEC3G, AGAP2, TRPV5, IGHE, CSF3R, PKP2, OAZ1, HOXB7, MACC1, PCA3, HSPA5, GDF15, MPIG6B, CARD14, CALB2, DSG2, AICDA,
AMHR2, BST2, MTA2, MAPK1, IGFBP3, ATF3, CHL1, HHIP, KRAS, CCHCR1, PCSK7, TLR10, HNF1B, MUTYH, F3, CYP11B1, FADS2, ITLN1, PPARG, CCN3, CAV1, ANGPTL8, PLGRKT, TNFAIP3, GPD2,
TLR3, TAGLN2, KCNA2, CD37, TNC, KLF1, CHEK1, EFHD2, FCN1, ITGA2B, CCR7, STMN1, IGF1R, PIGF, PPARA, CAPN2, CDKN2B, XPC, ARNT, SHH, CASP5, PIK3CA, HLA-DRB5, ERG, RUNX1T1,
CYP1A2, EML4, C5AR1, G2E3, SULT4A1, SELENOW, CRYBG1, ASNS, AQP5, GRPR, CD27, ELANE, SP3, HS3ST5, AIF1, KDM1A, BRD2, FURIN, RUNX2, IL18BP, DCXR, GCG, MGLL, TMBIM6, TUBB3,
AHRR, HTRA1, MICB, ITGB3, B3GNT8, XCL1, PVR, ZDHHC9, TFAP2A, FLT1, THRB, NTAN1, HPX, ZSWIM6, MAGEA11, TSHR, CDK7, ABCC5, OXT, TRPV1, PKD1, IHH, ANXA6, DRD2, CYP26A1,
MT2A, RRM2B, PDIA3, PCLO, LPL, SOX11, CLIC1, RALA, COL7A1, ABCG2, SIRT6, KRT20, SLC1A1, RHOG, TLR4, PTPN6, SOAT1, NLRP5, VKORC1, NASP, ATG9B, GRHL2, NKRF, HGF, POMT2,
GAD1, CIDEA, MIR144, TMPO, MOGAT3, CHRM1, CLU, PROM1, JAK2, HSDL1, UMPS, TNNT1, ALDH1B1, CCR9, PNPT1, BMPR2, IL1RN, CTNNAL1, PSEN1, SMO, EDNRB, CALCR, PAK4, NR1D1, HAMP,
PABPC4, EEF2K, PAH, MCAM, ACTA1, PNMT, MIR141, OXTR, HDAC3, RP1L1, HSD17B3, SDC1, NBEAL1, CD276, CRKL, MIR143, NEDD4L, KMT2A, RMRP, IL23A, C3AR1, HFE, IL21R, EIF5A2, KIF18A,
NHERF1, CLDN1, RACK1, CD177, TSC2, BRD4, PTEN, CA2, B3GAT1, PAPPA2, MIR9-1, TIPRL, ADAM33, LINC01602, CCNK, BIRC2, ANO1, TNFSF12, DYRK1A, RNASE3, NOTCH2, IGF2BP3, OGG1, CNR2, CRYGD,
GCH1, CBX3, ORMDL1, STAT5A, BIRC3, AREG, ETV4, PLCG1, NODAL, ALK, CD274, APOBEC3H, TACR2, GLUL, ARTN, PTH, HBM, YLPM1, SLC35F2, PAX2, CD82, FOXC2, LGALS1, ING1, PDGFRA,
UBQLN2, CXCR4, ANXA1, ARAP1, NOL4, AQP2, FXYD3, CCK, MIR132, CAPN5, GABRA2, SEMA4D, CKAP4, BTK, DIAPH1, PECAM1, NOTCH1, HLA-DRB1, BDNF, INPP4B, DEFB4A, PEG10, F9, CETN2, TNFSF11,
BRAF, C3, SERPINA1, SAA2, SLC6A3, PRP4K, RRAS2, ITM2B, FGF23, CDK1, KIF14, OPN1MW, LILRA3, ICAM1, EZR, TF, IL2RA, PDCD5, NHLRC1, SLC26A4, ACBD3, KLK4, EZH2, SLCO1B1, SFPQ,
MGMT, OPRD1, NOD1, REG1A, MSI1, DAZ1, NEAT1, CFLAR, PHEX, HBA1, STEAP4, POLR2B, MTVR2, WNT3, RNR2, CD19, PSMD7, CSMD2, TFAP2C, SGMS2, ROR1, ENTPD1, FSHR, MIR224, TTR,
KCNE1, NOS1, FABP7, BCL2, RGS22, PTTG1, BGLAP, MIR124-2, TNFRSF1B, KIT, NOS2, SLC51A, SGCA, MIR146A, SNCG, MSTN, MSR1, MIR126, ANPEP, CHST11, BMP2, ESR2, PTHLH, GLTP, LTF,
FHIT, CYP1B1, KLRC2, CD4, SLC28A3, ACSL6, BAG1, TRPC5, TFRC, ZNF217, TRAPPC2, STARD10, LMAN1, RBSN, SNCB, NLGN4X, GRIN3A, AKR1B1, GOLGA4, KRT19, PHACTR3, GNMT, MIR642A, COX18, KCNQ4,
FOXF1, CDH5, PDX1, CDC20, CD72, PIK3R3, AHI1, IFNAR2, SETD7, BLM, TNFRSF11B, BMAL2, MAGEA1, NOL3, STAT1, NPY, NOX4, BIRC5, STX6, YBX1, PLA2G2A, RHD, SPP1, NSD2, PPM1D,
SDC3, ERAP1, ADAM10, CCR3, COX4I2, SUSD6, CLDN3, SLC5A8, SRSF2, ALOX15, MAGEA6, RELA, IL2, ALKBH2, TXNIP, COL15A1, PAX6, PEBP1, MIR155, HTR3A, DAOA, MERTK, SERPINC1, GNAS, GSTP1,
KIR3DS1, FSTL3, BAX, NDUFV1, EPHX2, CDKN1B, CCL18, ABCA8, S100A4, KRT14, HCK, FGF1, SOCS2, C5, GLP2R, WNT2, CD46, CAMKK2, NPY1R, SLC2A1, LIPG, WNT10A, FABP1, UCP2, SALL4,
FGFR2, PFKFB2, TMEM43, EDC3, F5, APOBEC3F, BCL6, HAVCR2, DKK3, MET, JAK1, GRM6, SLC26A9, RNASEL, FGB, MUSK, BIRC7, SMN2, LGALS7, MECOM, DLG1, UQCRC1, ANGPT1, POLB, AGO2,
PTPRC, GALNT3, CSNK2A1, LCN2, TMSB4X, TYRP1, TRPA1, CCL21, NUP98, FDX1, LIPE, STAT4, TNFSF14, PLN, HEY2, EEF1A2, KLRF1, PRKCB, H19, STAT3, CD3G, MASP1, ITGA2, PPP2CA, FAN1,
ABCG8, RAD18, SLAMF6, RPA1, ERGIC1, ASMT, MEF2A, ORC1, PTK2B, HPSE, COQ9, ATP7B, GATA4, CXCL10, DLL4, CEL, NKX3-1, EDA, PLIN5, SCGB2A2, NR1I2, VEGFC, CPT1A, TOLLIP, MLH1,
RPS6KB1, CYP1A1, MRAP2, CD2AP, CXCR6, EP400, SLC39A12, LMNA, PANX3, NIN, GATA2, IGF2BP2, FLII, SERPINF2, ADAM8, GLRA1, NTRK1, MIR29A, KLRG1, F8, PRMT7, APLN, UBE2I, CLEC10A, DLK2,
BMP1, MT-CYB, DRD4, CDC42, SLC51B, NEU3, SRPX, MIR124-1, GLA, ERBB2, KLK3, TRAF3, NFKB1, BACE1, FSHB, PTPRZ1, LHCGR, DAOA-AS1, NELFB, MIR21, GOLGA3, SF3B1, PLG, NECTIN1, SEC23B,
CABYR, KRT3, MECP2, PTGS1, SLC9B2, CYP2D6, ADH1C, COL9A1, TNFSF10, BRCA2, COL2A1, PIN1, APAF1, LPIN1, SFTPC, TRB, LYN, PARK7, PNKD, RARRES2, SCN1A, HLA-B, GFAP, TBC1D3, DNMT3A,
HSD11B1L, RTN4, DMBT1, KRT12, EIF2S1, EGF, CCR2, CAPN1, TBP, CHST6, PCBP1, NLRP3, ASL, SLC25A4, DDR1, CSNK1E, EFNB2, TERC, UBIAD1, ARID1A, MYOM1, USP17L9P, EPHX1, CA12, SMPD3,
BAG3, TYMS, CXCL1, POSTN, CST6, NEIL1, ADRM1, CFI, PPP2R2A, PTH1R, IFNA1, TOP1, AKT1, CDK9, SNRPE, DTNBP1, ACVR2A, TUSC2, CST1, KIF2C, NUTM1, RPL39L, CD40, FUCA1, PRMT1,
PTGES, MUS81, MT-ND1, G6PC2, ESR1, ERCC2, CBX1, SOX2, SUFU, AZIN1, CBL, MMP10, EVL, MIR372, LINGO1, CCDC6, ZYX, DUSP1, EIF2AK2, SNRPB, RIGI, NRG1, SMARCC2, VPS51, PRKDC,
GAP43, CDCP1, TNFRSF10A, SOX10, ABCC8, NEURL1B, NFE2L3, HLA-DQA1, NFE2L2, CCL7, CYP2E1, GHSR, FAM89B, KIAA0586, SGK1, DYSF, NF1, PLCB2, CDH1, AURKB, FH, NGFR, PDXK, ABCG1, CUZD1,
SLIT2, ARHGEF6, OPA1, AXL, SUMO1, ADM2, NR1H4, DAZ3, MAGEA3, RRBP1, WWTR1, DSG3, CCL11, NRXN1, FANCE, MAT1A, NTN1, SNRNP200, IL27, KCNA1, DMPK, PCSK9, IL21, CST3, PAK2,
CRYAA, UGT2B4, TFPI2, CXADR, PGF, NPM1, MSLN, PRKCZ, UNC119, DACH1, B3GAT2, NPY2R, PDE3A, ABCA4, ACP1, SLC26A3, BHLHA15, RPS3A, ASCL1, SLC45A3, CCNL2, NPRL2, MAPT, CSPG4, GIP,
MKI67, NCR1, ADGRL3, FGG, P2RY6, NAMPT, BSG, NRAP, RAB25

Gene set: highly
